hereditary spastic paraplegia 91
Caenorhabditis elegans, Alliance of Genome Resources disease annotations

A hereditary spastic paraplegia that has material basis in heterozygous mutation in the SPTAN1 gene on chromosome 9q34.

Identifier: DOID:0070643
Synonyms: autosomal dominant spastic paraplegia 91; autosomal dominant spastic paraplegia 91 with or without cerebellar ataxia; SPG91
Parent terms: is a autosomal dominant disease; is a hereditary spastic paraplegia
Evidence codes: IEA electronic annotation

Associated genes (1):
- spc-1 (Spectrin alpha chain): implicated via orthology, IEA based on SPTAN1 (Hsa)
